Organism: Homo sapiens
Source: DisGeNET, all sources
Class: Finding

Score 0.1 to 0.3 (429):
ABCA4, ACOX1, ACTB, ACTG1, ACY1, AGA, AHR, ALX3, ARL3, ARVCF, RERE, ATP6V1A, ATP6V1B2, ATRX, BBS2, BMP2, FOXL2, BRAF, CA4, CDC42, CDH11, CENPF, CHD3, CHN1, CNGB1,
CNGA1, COL1A1, COL5A1, COL5A2, COL11A1, COMT, COX7B, CREBBP, CRX, CSNK2A1, CTBP1, CTNND2, CTSD, DHCR7, DVL1, DVL3, EDN3, EDNRA, EDNRB, EFNB1, MEGF8, ELN, EP300, ERCC1, ERCC2,
ERCC5, ERCC6, EXT1, BPTF, FBN1, GPC4, FGD1, FGF3, FGFR1, FOXC1, FLI1, FLII, FLNA, FLNB, FUT8, FZD2, GABRD, GATA4, GJA1, GPC3, GLI3, GLUL, GP1BB, GTF2I, GUCA1B,
HBA1, HBA2, HCCS, HIVEP2, HNRNPK, HSPG2, IDH3A, IDH3B, IDUA, IGF1R, IMPDH1, KCNH1, KCNJ8, KIT, KIF11, LETM1, LIG4, LIMK1, LMNA, LTBP3, MAF, MAK, MID1, MITF, KMT2A,
TRIM37, MYCN, MYH3, NEK1, NEK2, NEU1, NOTCH2, NRAS, NRL, ROR2, PAH, PAX3, PBX1, PCNT, PDE4D, PDE6A, PDE6G, PDE6B, PDGFRB, PDHA1, PEX1, PEX6, PEX10, PEX12, PEX13,
PEX14, PIK3C2A, PIK3R1, PITX2, PRKAR1A, PSMD12, PTCH1, PTPN11, NECTIN1, PEX19, PEX2, PEX5, RAD21, RAF1, RARB, RB1, RBP3, PRPH2, DPF2, RFC2, RGR, RHO, RLBP1, RMRP, ROM1,
RP9, RP1, RP2, RPGR, RPE65, RPL10, RPS7, RREB1, RYR1, SAG, SCN8A, SET, SHOX, SKI, SKIC2, SNAI2, SMARCA4, SMARCB1, SMARCC2, SMARCE1, SON, SOS1, SOX4, SOX5, SOX10,
SOX11, STAT3, MAP3K7, TBX1, TBX6, TCF4, TCOF1, TFAP2A, TNNI2, TNNT3, TPM2, TRPS1, TTN, TUB, TULP1, HIRA, TWIST1, UBA1, UFD1, SLC35A2, UMPS, USH2A, CLRN1, KDM6A, BEST1,
CLIP2, WHCR, NSD2, NELFA, WNT5A, WNT7A, XRCC4, BRPF1, KMT2D, ALX1, IFT88, USP9X, RBM10, SMC1A, NAA10, ARID1A, TRRAP, LTBP4, GNPAT, OFD1, PEX3, KCNAB2, AP3B1, CASK, CDK13,
TP63, DCHS1, PTCH2, EED, GPAA1, PEX11B, CCNK, SYNGAP1, PROM1, BAZ1B, SEMA5A, PRPF4, PRPF3, LRAT, SNAP29, COG1, PEX16, PIGL, ADAMTS3, POLR1C, GTF2IRD1, SEC24C, SKIC3, PUM1, IFT140,
FRMPD4, TMEM94, DHX38, ZEB2, KIAA0753, WASHC5, MAFB, MED12, SLC12A6, NR2E3, GNE, ABCC9, HUWE1, GPC6, PQBP1, LRPPRC, ALG3, TOPORS, CD96, IRX5, MERTK, COG5, SEC23A, DEAF1, HYOU1,
PRPF8, PLK4, STAG2, RAI1, CPLX1, SRCAP, TXNL4A, CLP1, AP4S1, MAN1B1, B4GALT7, PUF60, CILK1, RAB3GAP1, RAB18, SNRNP200, KDM1A, ZNF292, IQSEC2, NFASC, KDM6B, PACS2, ARHGEF18, SPECC1L, ADNP,
CRB1, GRIP1, AP4E1, ATP6V0A2, PIGN, ARL2BP, PRPF6, RAB3GAP2, FSCN2, POLR1A, RTTN, SIN3A, PARS2, AUTS2, PRPF31, KIFBP, IFT172, FBXL3, TBL2, FOXP1, TUBGCP4, PGAP2, CCDC22, ANKRD11, SCAPER,
IMPG2, SOST, POLR1D, IFT52, RLIM, RSRC1, WAC, LARP7, OTUD6B, SUFU, FGFRL1, SOX18, PRMT7, PUS7, NDUFB11, AHI1, BPNT2, TMEM70, IFT57, SETD5, TENT5A, TRMT1, POMGNT1, PIGV, PEX26,
IFT122, SPATA7, KIZ, KLHL7, SMG9, ANKH, GATAD2B, TBC1D24, ARID1B, WDR35, KIAA1549, ZSWIM6, SLC7A14, MPP4, AGBL5, ALX4, PIEZO2, PRDM16, SEMA4A, STRA6, NXN, VPS33A, COLEC11, FAT4, SRD5A3,
DYNC2H1, FBXO31, ZNF408, EHMT1, DHDDS, FRAS1, TRAPPC9, ARL6, FAM161A, TRAF7, COL25A1, PIGO, PIGY, COL27A1, SHANK3, TUBGCP6, CCNQ, CDHR1, STRADA, G6PC3, REEP6, MARS2, ADAMTSL1, PGAP3, TOE1,
GPRASP2, TWIST2, TTC8, TBC1D20, DIS3L2, ZNF513, HGSNAT, AMER1, RDH12, CCBE1, CKAP2L, ESCO2, CFAP418, FREM1, ARX, ASXL1, ARID2, TAPT1, JMJD1C, NALCN, PIGW, SH3PXD2B, FREM2, EYS, KIF7,
CERKL, PCARE, PRCD, TTN-AS1

Disease: Nasal bridge wide
UMLS: C1849367
